Organism: Homo sapiens
Source: CellMarker 2.0
Tissue: Undefined
Condition: Renal Cell Carcinoma

Marker genes (1):
- ENG (endoglin): review (PMID 21125672)

Cell type: Cancer stem cell, Undefined, Renal Cell Carcinoma
Papers: Cancer stem cells: problems for therapy?. The Journal of pathology 2010 (PMID 21125672)
